T-Cell Differentiation
Homo sapiens, miEAA, TAM Function precursor

microRNAs (16):
- hsa-mir-16-1
- hsa-let-7b
- hsa-mir-155
- hsa-mir-21
- hsa-mir-16-2
- hsa-mir-10a
- hsa-let-7c
- hsa-let-7e
- hsa-let-7a-2
- hsa-mir-150
- hsa-let-7g
- hsa-mir-185
- hsa-mir-139
- hsa-let-7d
- hsa-mir-15b
- hsa-let-7a-1
